Gene list: Glial cell projection
Species: Homo sapiens
Database: Enrichr library Jensen COMPARTMENTS
Set type: proteins located in a subcellular compartment
Resource: http://compartments.jensenlab.org/

Genes (14):
ADGRG1, AKR1B1, APP, EIF2S1, EZR, FMR1, GFAP, GLUL, KCNK2, MT3, NFASC, SCN7A, SIRT2, SLC17A8
